DisGeNET Gene-Disease Associations
Organism: Homo sapiens
Source: Harmonizome
Gene-disease associations sourced from curated repositories, GWAS catalogues, animal models and the scientific literature

## Smad4-Related Juvenile Polyposis
Genes: BMPR1A, SMAD4

## Toxoplasmosis, Animal
Genes: CCL5

## Klhl9-Related Early-Onset Distal Myopathy
Genes: KLHL9

## Cerebral Cavernous Hemangioma
Genes: CCM2, KRIT1

## Intraductal Papillary Adenocarcinoma With Invasion
Genes: LMNA, NOS1, NOS2

## Chromosome 16P13.2 Deletion Syndrome
Genes: USP7

## Childhood Diabetes Mellitus
Genes: HLA-DQA1

## Aspartylglucosamidase (Aga) Deficiency
Genes: AGA

## Mercury Encephalopathy
Genes: JUN, S100B

## Aldosterone-Producing Adrenal Adenoma, Somatic
Genes: KCNJ5

## Exercise-Induced Hyperinsulinism
Genes: CMA1, MCAT, MCTS1, SLC16A1

## Roux-En-Y Anastomosis Site
Genes: AKT1, SLFN12

## Juvenile Xanthogranuloma
Genes: BRAF, MAPK1, NF1

## Duodenal Polyposis
Presence of multiple polyps in the duodenum. (Human Phenotype Ontology, HP_0004783)
Genes: APC, BMPR1A, ENG, PLA2G2A, SMAD4

## Central Nervous System Hemangioblastoma
Genes: VHL

## Other Specified Nonscarring Hair Loss
Genes: HR, ODC1

## Atrophia Maculosa Varioliformis Cutis, Familial
Genes: GC

## Nasal Mucosa Telangiectasia
Telangiectasia of the nasal mucosa. (Human Phenotype Ontology, HP_0000434)
Genes: ACVRL1, ENG

## Chromosome 3Q29 Deletion Syndrome
Genes: DLG1

## Juvenile Elastoma
Genes: LEMD3

## Benign Neoplasm Of Meninges
Genes: DDX3X

## Lipid Cell Tumor Of Ovary
Genes: CALB2

## Gastrointestinal Arteriovenous Malformation
Genes: ACVRL1, ENG, GLMN

## Rebound Nystagmus
Genes: RPGRIP1

## Surrogate Mother (Family Issue)
Genes: TGFB1, TNF

## Protoporphyria, Erythropoietic, X-Linked Dominant
Genes: ALAS2

## Postmenopausal Osteopenia
Genes: ESR1

## Single Coronary Vessel Disease
Genes: SERPINA5

## Cerebrooculofacioskeletal Syndrome 4
Genes: ERCC1

## Intestinal Necrosis
Genes: EDN1, GOT2, PI4KA, TGFB2, TNF

